Organism: Homo sapiens
Source: miEAA, NPInter mature

microRNAs (3):
- hsa-miR-3139
- hsa-miR-28-3p
- hsa-miR-708-3p

microRNA set: RP1-140K8.1
